Organism: Homo sapiens
Source: miEAA, NPInter mature

microRNAs (8):
- hsa-miR-1200
- hsa-miR-1262
- hsa-miR-1914-3p
- hsa-miR-3130-3p
- hsa-miR-370-3p
- hsa-miR-508-3p
- hsa-miR-642a-5p
- hsa-miR-645

microRNA set: SLC2A11
